Gene list: Micronuclei, Chromosome-Defective (part 2 of 3)
Species: Homo sapiens
Database: Harmonizome dataset CTD Gene-Disease Associations
Link: http://ctdbase.org/detail.go?type=disease&acc=MESH:D048629
Set type: disease
Association: gene-disease associations by manual literature curation
Measurement: association by literature curation

Genes, continued:
CLDN15, PNP, RND1, NHERF1, FMO3, CSF3, COX6A1, HIVEP2, RPL10A, CADPS2, SHANK2, VSNL1, CUX1, CSTF3, CENPK, MYL1, FNDC3B, TAF1D, PIGR, NDUFAB1, NUP58, CYP39A1, PDE4A, DLGAP5, RELN,
MXD1, NCAM1, TNNI3, TFPI, CXCL14, FADS2, CD80, CNFN, ZNF200, MIR140, MIR23B, COL6A1, AK4, AMPD3, TRIM41, TPM4, SLPI, RBMX2, NTPCR, CPEB2, OIP5, APOC2, CD53, UBE2L3, SMAD6,
FZD5, PRKAR1A, MICA, ARID5B, MYL2, GMFB, TRPV2, CCT7, LBH, H1-10, OAS1, MBD1, ESM1, DPP7, PHIP, CDADC1, EAF1, SLC38A5, KCMF1, NEDD1, CLP1, ZC3H8, TEX30, GET1, DBNDD2,
RBM38, TMEM63A, PDRG1, INPPL1, ARFGAP2, PTOV1, SEMA3E, MRPL33, METTL1, TSPAN3, CYP4F3, ARID1B, AKR7A3, BHLHE40, CCR2, ADORA2A, ACACB, LYN, GPD2, ECHS1, RASD1, RBL1, SLC2A4, ORM1, IL2RA,
FUBP1, EXOSC2, SPTLC2, TYRP1, NRTN, LMAN1, RPS10, ESCO2, KCNMA1, IKBKG, MMP10, SPTAN1, DRD1, NAT1, VDR, ST7, WDR18, LHX8, USP10, BPNT2, KRT6A, APBA3, KANK4, LIMS2, NDUFAF4,
EIF3I, NSG1, DENR, LANCL1, OSBPL10, EPHB1, TPCN2, COX11, RPL34, SUZ12, MYL11, CFL2, NDUFS7, LTBP3, LRP11, STK24, UBE2E2, SKIC8, YIPF5, CYB5R3, PSMB7, SERPINI1, MAPK12, CLCA1, GGH,
PFKFB4, CDK5R1, PTGFR, FGL1, TRIM16, GAS7, CLGN, SMARCA2, DTYMK, SELE, ITGB4, PPP1R3C, PYGL, EGLN3, REL, ECI1, DECR1, UGT1A1, FGA, APOA1, MAP1S, PCIF1, LYZL4, ZBTB32, CRCT1,
LEPROTL1, RAB33A, EIF1B, GNB1L, RIF1, LTA4H, CXCR3, TSKU, GULP1, TCF3, UBE2B, RPS6KA2, ALS2, SRSF3, PTPRO, PNPLA3, IQGAP1, HPGD, WNT5A, SDC2, LPIN1, BEX4, LSM6, NAA50, SLC22A23,
DOCK10, HNRNPM, KLHL5, IMPDH1, EXOSC9, SEMA7A, NDUFAF1, PXK, CLASP2, MTHFD2L, GABARAP, CHDH, IGHM, SENP6, OSBPL8, BPGM, CLNS1A, UBAP1, SERTAD4, SAT2, SSBP3, TRIM38, PAN2, GBP6, PCK1,
EIF2AK3, CXCR2, F7, DNAJC3, AFF4, ADAM8, ADAM9, RECK, ATP5IF1, ABHD2, SCPEP1, SULT1C2, GLRA1, NABP1, SET, DPYSL4, PLPP1, KNSTRN, NFE2L1, IL17RB, NFATC3, KCNQ2, SYP, CYP4B1, TYR,
INSR, SLC35F2, TPD52L2, SREK1, EPG5, UPF2, APBB1IP, PHF6, RPS21, WDR3, CBX6, TIGAR, LACTB, SLC25A29, MAP4K1, TMEM184C, STEAP2, EBNA1BP2, LRPPRC, DUSP11, HLCS, WDR33, IL27RA, ARHGAP10, LYPLAL1,
BCAM, ITGA7, CDC34, ATAD2, PRF1, MAPK11, RPL31, PLAAT3, PNOC, NDUFV2, SGO1, MFAP4, CBLB, CCPG1, PLCB4, CCS, HSDL2, PLA2G7, ZWINT, NES, ACTA1, MMP14, LEPR, PROS1, PER1,
LBP, E2F8, CYP21A2, CHMP3, ARHGAP30, TNKS, UQCRC2, PPP1R42, NR0B1, GPSM2, FASTKD1, SRPK3, SERPINA6, RPS27, PINK1, IFI44, AK3, MAP2K5, CRK, E2F7, CD4, DNM1L, MCL1, CDC42EP2, CKMT2,
TYMP, PDAP1, CSRNP2, GNL3L, CTTNBP2NL, TDP1, AP3M2, DMD, FNDC5, HSF2, SLC24A3, ATP6V1C2, MYNN, PRDX3, SCIN, GNAS, AGFG1, VARS1, IARS1, ANKRD17, ORAI1, EIF5B, LILRB4, MREG, NOXO1,
GGCX, SAC3D1, DMPK, RPL14, TLCD4, PTS, PRPF38B, TAF15, SMC1A, COL6A2, HNRNPK, AGRN, GPRC5A, CYGB, TWIST1, DHRS2, CBL, LRG1, OAT, ST3GAL1, ST3GAL5, CADM1, DBI, FGF7, HEXB,
ACP5, GATA4, F5, XIAP, RGS4, TP63, CCNF, FCER1G, GCHFR, CALU, PDHB, UGT2B17, HSD17B12, DLG1, EIF3B, CRIP1, CSNK1D, TPM2, CCL8, CARS1, RPL23, NFIC, SULT2A1, MPC2, TSPAN12,
H1-3, PCBP4, RPS26, UBE2G1, NUS1, SCRN1, OAZ1, PLXNC1, VIL1, EFHC1, APPL2, PIAS2, CD3E, EXOC6, FAM110B, B3GNT5, RNF6, UBE2A, TMEM171, RAB12, RPS18, ARID4B, PCBP2, TOX, ANKRA2,
BCL11B, ITGAE, CPEB1, SLC25A24, ASB13, TTC39C, TANC1, CD320, DDX3Y, YIPF7, HMMR, NEFM, HDC, SLC1A3, ZNF354A, NKRF, HNRNPDL, TRIM31, HACE1, HVCN1, ACTR10, FBXW9, DNTTIP1, PDCD2L, N4BP3,
NAGPA, DCT, IFI30, QSOX1, SLC5A3, H2BC21, LAPTM5, IFNGR2, APLP2, EPCAM, PSEN1, ELK1, TUBB3, NR0B2, WNT10A, SLC66A3, GNS, AP2B1, NRIP3, BUB3, PNPO, OS9, KLF3, RSL1D1, SLC13A5,
DDX39B, UBR4, NCKAP1, GIT2, COXFA4, DNAJC1, WASF2, GYPA, CRLS1, OSR2, NUP54, NUAK1, TM6SF1, ZSWIM6, NAA38, ADI1, LAMTOR2, PILRA, BCO2, EMILIN2, YPEL2, GAL, UBB, PIK3R3, PGM1,
IVD, DLAT, COL4A2, IDE, CCNL1, CREBBP, SLC19A1, PFKFB3, GRIA1, LAMB1, C4B, GLDC, KRT7, MRE11, NIBAN1, NDUFB6, NUAK2, MIR122, GCNT1, SULT1D1P, KCNA1, PPA2, GFM1, GLTP, DYNLL2,
CD5L, DDHD1, CCNO, INPP5D, ANXA8, MMP19, UCHL5, TLN1, EIF1AX, GDE1, ACIN1, CLEC11A, SLC16A4, TPST1, ARAP2, QPRT, ZIC1, TEP1, PLEKHA2, PRRC2C, SNU13, SEC14L3, TRMT10C, MYO1G, NUDT12,
PSENEN, H2AC11, VIT, CLDN9, GPR180, MIOS, FUBP3, TRAPPC3, NCAPH2, ZCCHC14, PARN, LONRF1, LYRM1, GNPDA2, KYAT1, KCNN2, WFDC2, SHMT1, PRDX5, RAMP2, DPYSL2, IL2RB, MSN, TP73, SOX9,
SLC25A10, VDAC2, PDE4D, COL2A1, CEBPD, HSPA9, TNKS2, ARL3, BRWD1, PRPF8, BAG4, KANK1, SP100, FAF1, RCN3, MUM1, RUVBL2, UBA7, GFI1, FABP6, TMF1, ZCCHC2, TAOK1, DNMT3L, FAABTP,
PGC, SLC45A3, CDS2, COPE, SAMD9L, SCAMP5, SLC48A1, RPL28, STX11, OTUD1, CPEB3, PDSS1, THYN1, CLIC5, LCP1, H3-4, PRDX4, TRAF6, CDR2, MCC, EPC1, PPP1R10, METRNL, HRH3, SCARA5,
PTPRD, GLA, RPL13, SORL1, GTF2B, SEMA4D, CD2AP, HSD11B1, PDGFB, PTHLH, ERBB3, CBS, ALDOC, ARG1, NPC2, PCSK5, PRKACA, PVALB, ATP6V1A, CRYZ, EIF4A1, GC, TPT1, ABL1, ABCG1,
SKP2, GPNMB, SERPINC1, LYAR, RPL12, UBE2J1, AGPS, CHCHD6, SEC14L2, CASP8AP2, RPL9, CYP2C18, HIF3A, MANEA, KIF4A, NDC1, DIDO1, NXF1, RBM33, CD2BP2, SLC39A7, DOCK4, IRAK3, KHDRBS1, MYCBP,
PPP2R5E, MPRIP, BBS4, TBL1X, PABPC4, IDS, WIPF1, PACSIN2, TRIOBP, FMOD, GSDMD, HIRA, CHCHD7, SNW1, TIGD2, TARS2, PIEZO2, BOLA1, BOLA3, XTBD1, PARD6A, NUDT3, MBD5, PM20D2, NEURL3,
PHF13, AKR1A1, PCGF1, CYB561D1, CLDN17, RFC4, ACOX2, AS3MT, PEX11A, SLC34A2, ANXA6, AHSG, MAFK, UFC1, CSRP3, IVNS1ABP, ACO1, ALOX5, CFI, CD24, ITGB6, H3-3B, HSD17B10, CALD1, KIF15,
ADCYAP1, ASPH, ZBTB16, SMC2, TNNT1, SLC14A2, ATP5ME, TRIM22, PNISR, GLI3, NDUFV1, CALM1, KLC1, DOCK9, RNF128, RNASET2, PDCD2, RHBDF2, PIK3R2, GRIK5, NKD1, CTPS2, TSC22D2, ATP8A1, NEO1,
FH, SRPK1, HTRA3, HP, IL6ST, SERPINH1, GLO1, SLC5A1, MDK, GPATCH2, MPL, LRRC28, BCL2L15, WWP2, SAP30BP, LRRC49, BPIFA1, PRAM1, UTP25, GALNT12, LUZP1, LGALSL, TSEN15, DDO, RAB17,
TNFRSF17, SCYL3, TMEM200A, FKRP, SLC35A1, CSF1, EOMES, DNPH1, N4BP2L2, AQP11, CD58, SEL1L, DARS1, BRD8, PIP4K2A, AP1S2, CLN8, SLC44A1, RPLP1, DPEP1, RBPJ, PEMT, PARP2, DNAJC2, SNRPB,
DDX46, LTBP2, SERTAD2, CIDEB, GRHPR, SASH1, RPL21, YWHAG, APOC1, CSNK1A1, ACKR3, TST, IDH3A, LTF, MT-CO1, APOB, HSD17B4, PDXK, GTSE1, PSMA1, TBXAS1, SNAP25, AKR1D1, TMPRSS2, DRD2,
ATP5F1C, RBM24, PIDD1, PTPN22, MRAP, ITM2B, PCP4, MALT1, UBFD1, NEK4, GABPB1, CELSR2, ATP6V0D2, INPP5A, ETF1, CKAP2L, PAIP1, TCF7, CCDC80, GMPPB, CORO2A, FRMD6, RBBP7, MBD2, CLIP4,
DEDD2, SEMA3B, IQGAP3, SCAMP1, NTHL1, SEPHS1, ENO2, CALCA, IRAK1, ELP2, ZFP90, ALPG, TMBIM4, RAB22A, STT3B, RFX3, BCAS3, MLKL, GRIK4, SLC35E4, POFUT2, MZF1, PHPT1, HBS1L, CUTA,
FGD5, CPNE5, PIK3CA, PLEKHA4, WDSUB1, DPH2, KDM2A, MRPL14, TMEM65, GXYLT1, XYLB, SLC37A2, HAPLN4, ATP5MK, ENOPH1, RAB11FIP2, PLPP6, PRR7, PPM1L, CDKL3, GCNT3, GTF2H1, VAV2, SPRED2, CHCHD10,
PKIA, KLF7, UBE3A, DSCC1, ARHGAP26, TRIM28, NPTX2, RNF4, BACH2, FCGRT, UQCRFS1, RBM12, RNF13, GPATCH4, ZMYND8, BCKDHB, IGF2R, CALB1, SMAD1, SHH, GRIA2, WIPI1, SRSF1, PGF, ATP8B4,
STK32B, MCAM, CRABP2, PSMA4, MX1, SKA1, GCGR, AMH, FAM111A, GLRX3, BAIAP2, NPAS2, MFN1, UROD, VIPR1, EPHB2, TIMM9, TUBB4B, IFI44L, FILIP1L, CES1, TBX21, NDUFS3, CDK2AP2, USP15,
EFEMP2, KLHL21, RBM14, E2F5, FNTB, CD70, LY6D, UGT1A9, PLTP, RARG, CIDEA, ABCD3, TSC2, GNAI2, DYNC1I2, CYP27A1, MS4A1, TMEM134, EVA1B, CYBRD1, TMC7, ITGB1BP2, ZFAND3, FMN1, AZI2,
ANXA10, ARHGAP15, FDX2, DOK5, CTDSPL2, RILPL1, IPMK, THAP1, HSCB, LMOD1, COQ4, SNAPC3, UBE2G2, LYSMD3, TBC1D2B, CRYBG2, NLRX1, TOMM22, COQ6, NUDT18, TESMIN, HEATR3, ZRANB3, PLCXD2, CNOT2,
NARS2, CNTFR, TBC1D7, SHPRH, ACYP2, IK, DIABLO, SYT1, RSRC2, BEX3, PAQR9, MAN2A1, SLC14A1, BAG2, NUP88, COMTD1, ITIH2, MLEC, CDC45, MATR3, IL12RB1, DEFB1, PLEKHA6, GPM6A, EBP,
LNPEP, BAIAP2L1, PMM1, TMSB10, LCK, GRIN2C, SFTPB, PSMC5, BACE1, TUBB2A, CFTR, HSD17B7, PAPSS2, SLC6A6, HNF4A, CTSE, WDR1, CKAP4, HS3ST1, ARHGEF2, CPOX, ARL4C, NRGN, PGM2L1, NPL,
VEGFB, TUBG1, MYO1E, LGALS7, H2BC5, H2BC4, SLC20A2, PRKAB2, HGD, ADAMTS9, RIT1, NARS1, CHIT1, WAPL, NCAM2, GRM6, AFF1, ISCU, UTP15, EIF2AK1, AKAP17A, MIR222, EPB41L1, PACRG, CEP43,
SLC38A9, PTGR2, POLR3E, MTREX, LEPROT, VILL, KLHL27, THEM4, SLC35E3, SNX13, CTDSP1, OIT3, FBXO8, PGAP1, MYBPC2, TRIM35, TANC2, BBS7, DMKN, TAF13, SERAC1, GPX5, GRAMD1B, SLC25A20, APOA4,
SDHAF1, BCL3, COL11A1, NEDD4L, DNAJB11, S1PR1, LAMB2, NCOA7, PPP1R14A, DNAJC12, PDE2A, EFCAB3, CALCRL, NOP58, EIF3C, PIAS1, CD34, ABCA5, TAX1BP3, IFI6, POLQ, B3GLCT, SARS1, FETUB, CAPNS1,
RPS15A, CD93, MCF2L, UCK2, ATP6AP2, BMI1, FAM107A, C1QC, PCP4L1, RABL2A, ELFN1, GTPBP10, IL24, PAX6, MIR150, SLC24A2, CHST8, CPEB4, CHMP4B, FTL, LHPP, EAF2, SLK, IGBP1, UBA3,
PLAC8, SNRNP200, LRP5, DDX25, HELQ, ZC3H6, CNTLN, HSD17B8, MRPS16, PTRH2, MCTS1, F12, CSTA, TM7SF3, MRPL42, GABRD, CMTM8, ONECUT2, ANKRD13C, KANK2, ABHD5, SLC27A5, FITM2, RALA, AMDHD2,
GPR176, KIF1C, TET1, DEF6, CSNK2B, OGFOD1, TRAF3, POLR1C, SENP7, CTPS1, TERF1, COQ2, HMGN3, MTA3, STRADA, GNAO1, TACC1, ANKRD10, HIBADH, SEMA5A, MACF1, KRT23, NECTIN4, FIP1L1, GJA4,
MYBL1, SMOC2, IFT20, TNFRSF18, RHOBTB1, RAB11FIP3, KCNG1, RBM43, PNPLA8, TNIK, BUD31, RPL29, MELTF, C1GALT1, YAP1, MRTFB, NPPA, PSMB5, CEBPG, SORD, BCAT1, ACOT2, GUCY1A1, NAMPT, SLC10A1,
ABAT, ENO3, PFKP, PTGER3, SORBS2, HNRNPAB, KNTC1, CARHSP1, CBX3, SLC6A12, DLL1, PSMA7, SDHB, TARDBP, PFN1, KIF1A, FXYD3, S100A1, ARHGEF3, NDRG4, SRSF7, RAB30, EIF2S1, YWHAE, SLCO2B1,
GPD1, DBP, VASP, PPP1R13L, UBAC1, IL3RA, VNN3P, MIR34C, MRPS25, RPL35, LCOR, KCNMB1, SH3BGRL2, LRP12, GKAP1, ING5, SLC36A1, CDC42EP4, GPC6, NADK2, COPS5, TMEM67, MRTO4, NIFK, ORMDL2,
CCDC82, ERC1, AGFG2, DLL4, ATN1, MICALL1, IPO11, RHBDL2, TSSC4, MAK, CCDC92, DOK1, NTM, SOS1, F13A1, FOXP3, DNAJA4, NUDT1, MERTK, SLC41A2, ITGA1, HPGDS, KCTD12, NEIL3, SYNE2,
SLC51B, REEP6, ETNK1, TPMT, HMGCL, HLF, MAP1LC3A, RNPEP, ZYX, BST2, IL15, ANPEP, KCNH2, PKD1L2, ZSCAN2, WDFY4, NEUROG2, SRP14, DMAP1, ACAT1, DHRS7, ILF3, ACADSB, GNA12, NAV2,
CMPK2, RIGI, SGK2, GALE, SLC38A4, MARCKSL1, CYLD, CACNA1D, P4HA2, PZP, CRY1, LTC4S, ACOT7, CCR6, NSF, BGLAP, SPATA18, KYAT3, CAPZA2, HSPA14, SH3BGR, IGKC, MYL3, RASSF7, KLHL28,
TRAF3IP2, USP53, CALCB, STMN3, POC1A, PXYLP1, ATP10A, GFER, RIMS3, DNAJC19, LAPTM4B, TCEA1, SOWAHC, MANSC1, YTHDF2, ARFGEF1, EPDR1, IGSF11, SDSL, PUS7, VPS36, MAFB, SECISBP2, EXOC2, IKZF2,
SMS, SUSD2, CALN1, SAP30L, RCHY1, USF1, DPAGT1, PRPF31, ELF2, IL15RA, MRPL1, PAK1IP1, DESI2, MRPL30, THOC1, PCMTD2, NUP35, SLC25A37, EEF1A2, NCOA4, C1QBP, PLAA, RPA1, UBE2D3, APOH,
ECM1, NOP56, C1R, CX3CR1, MTHFD1L, ARHGAP11A, CDH3, SACS, TLR7, SAA2, PPP2R2A, RRS1, ZEB1, MEF2C, CKM, PPP3CA, MGST3, IL6R, NT5E, SIAH2, SYN1, SCGB1A1, IL10RB, EI24, TJP2,
ARHGEF7, PCOLCE, EFNB1, RNASEH2A, EFHD1, ANP32E, PRKD3, ATP5F1E, CRELD2, PLCE1, MANF, ATP2A1, NISCH, BAAT, AZGP1, GLS2, RSRP1, ABCB4, CERK, RARS1, DDX60, PREX1, TSPAN33, WDFY1, CEP70,
GNPTAB, KCTD1, SLC49A4, HOXB9, NDUFB7, MCU, FMN2, NIBAN2, SYBU, NEK1, USP25, SEC61G, RBBP9, AFDN, COX6B2, OPN3, TEX261, CSGALNACT1, SNHG32, CRYZL1, CHST11, RNF125, BCOR, WDR5, NSL1,
H3-3A, VAPB, GALNT11, DCAKD, SLC66A1, PLA2G15, TMEM123, APTX, CRBN, TXNDC9, LIPH, TERF2IP, VPS41, FAM168A, GABARAPL2, METTL3, BCAN, SPCS3, STAT5A, CYP2A6, PLOD3, PPAT, FANCA, HNRNPA3, RPL3,
UBE2L6, ERCC6L, STX3, OLFM1, SLC5A6, MEOX2, VAT1, TACSTD2, SEMA3C, PPP1CA, IQGAP2, BBOX1, ACOT1, H4C12, LY9, CHRAC1, ERMAP, MEA1, SRMS, SLC7A14, ATP6V1E2, JAML, CCDC30, SNRNP27, TMEM151A,
KHNYN, RAB9B, COP1, GNMT, CTSK, GATM, NCK2, CHST3, DENND2D, EEIG2, PGPEP1, LSM4, COL27A1, RHBDD2, ZFTRAF1, UBL3, PRUNE1, RIOX2, ERP27, CGGBP1, EXOC3, CACNB2, H2BC14, MYOM1, VEZF1,
OSBPL2, MARCHF2, TMEM177, FRMD8, KRT20, SLU7, SLC35G1, BTK, STAM2, XPNPEP2, LRP10, CDC37L1, S1PR5, OPCML, GINS4, NCAPD3, STYX, ATG3, SF3B4, CAPN7, CAMKK2, HNRNPA1, LIN7A, CBX5, CAVIN3,
RAPGEF4, PAPPA, RIOK3, TRAF4, ITIH4, CACYBP, FBLN2, TCF7L2, FGL2, FNBP1, ABCC9, ARF1, DLC1, MYO5A, KIF11, PSMB6, UNC5B, SERPINB9, TUBA1B, SDS, ALDH18A1, PMEPA1, MAPK13, SP3, CA12,
TMT1A, MTHFD1, GDF10, DDX17, RPS3, RRM1, SELP, PPP3CC, TMEM107, MBOAT1, SLTM, SIL1, ATP6V0D1, IRX1, CCDC90B, MDN1, ABCA3, LGI1, CCDC34, RAB21, LYST, CTHRC1, AP1B1, PRRG4, CREBZF,
CNMD, ATP5PB, CELA2A, SBSN, RAB3C, KCNQ5, ASTN2, NAPEPLD, CD27, ATP10D, DNPEP, DNAJC15, SEH1L, SMYD2, ASH1L, CSPP1, ATP6V0B, AKAP8L, MYRIP, CDC73, NOL8, LMO2, SEPTIN6, MTMR7, TIMM10,
RASAL2, PPM1K, BATF3, HUS1, ST6GALNAC4, MYL9, ITGA3, H6PD, LRAT, FANCI, TGFB1I1, GNA13, NLRP3, NET1, NRXN1, ADH5, SOX11, DDIT4L, ARPC1B, SLC46A1, KDELR3, BHLHE41, TNNC1, STAT4, FBP1,
FBXO32, DES, KIF2C, PDIA4, F2, FAN1, ZNF93, CACNG5, MIR144, FOXD2, ZIK1, CDC42BPG, GPN3, PCNX2, LAYN, HHATL, UNC119B, WDR70, IFT38, TTC33, METTL15, GNG13, LGI3, TDRD9, HECTD4,
PDZD11, ZCCHC3, HPS6, FAM135A, LENG1, OGA, CASP10, ATP2B4, THBS2, AQP7, FZD7, MAP4K4, STK39, TFAM, CHRNA6, TMEFF2, DMP1, RPL18A, SLC7A6, KRIT1, AMN, EPHA3, PLCL2, LRP6, SERINC5,
HDAC7, NANS, H2AJ, NFS1, SPATS2L, CHAC2, ATXN10, CLCA2, DDX10, CD84, CIB2, IGF2BP2, HOXB6, ARID5A, PBX3, CDK12, URB2, UVRAG, UBE2S, NDUFA6, RIPOR2, SPINK5, GUK1, REG3G, SLC25A12,
BICD2, MRPL4, NDUFC2, ORC6, CABYR, ABHD12, TMEM47, ASH2L, RSU1, NGFR, FADS1, UGT1A7, RGS1, GRK5, CSNK2A2, PBX1, ETFB, TIMELESS, PSMC3, LASP1, MBNL2, SLC25A1, RXRG, UCP1, ADAMTS1,
HSPA6, TOP1, BDKRB2, CLBA1, COBLL1, SORBS3, KCNA2, AGAP1, FGFR1OP2, SSB, OBSL1, STAT5B, TMEM50B, OLFML1, NODAL, CNKSR3, CXCR5, IRAG2, ASAP1, PEG10, ZKSCAN1, FUT4, NAE1, FEM1C, TENM2,
POLR1H, SPN, GRP, TRPV4, VRK1, KDM6A, PHKG2, CYP2U1, GJB5, STRIP2, TTC39B, SNX9, ADRB2, ATE1, TRIM14, SLC16A12, MOV10, CDK5RAP2, MBD3, POLR2F, UGT2B28, RANBP2, GNPDA1, HSBP1, ABCB10,
DYSF, PAFAH2, PES1, MUSTN1, HEYL, SP110, TNNC2, GBP4, AGXT, AGR2, ANKRD37, IL10RA, FLCN, SLIT2, TOP2B, FBN2, TTC3, LIPA, DAP, BCL10, HEY1, C1S, AKT2, CA2, SLC18A2,
SLC22A7, CYP8B1, CD68, GSTM5, CPT1B, MRAS, FZD2, PSMB10, PCDH7, CACNA1C, KLK1, SMARCA4, KCNQ1, H3C6, H2AC13, ERVFRD-1, ANKDD1A, IGLL1, AGR3, DNAH9, DPH6, RAB2B, SIGLEC1, GPIHBP1, FAM174A,
SLAMF7, KLHL17, SYAP1, TMEM203, FHIP1B, TLCD2, LIN54, PARD3B, ATG4D, PTCD3, GPATCH3, HINFP, CELA3B, LYRM2, DYNLT2, GAS6, PLG, HLA-DMB, ZC3H12A, FIS1, COL16A1, DNAJC7, TRIP12, CLMP, MND1,
IGSF9, MRPL13, TRIM54, LHFPL2, PTGES3, GAB2, IPO7, MGAT1, OSER1, HNRNPH3, POLK, SLC25A22, NUMB, CDKAL1, RNF34, TCEAL8, GFPT2, VAMP4, KMT2C, DAPP1, NOD1, UNC13B, TMTC1, RNF213, GOLGA2,
SLC25A11, MEOX1, RPS6KC1, TRMT1, ZMPSTE24, ABHD11, KIFAP3, STMN2, PANK3, PSMA5, MRC1, NME2, H2AC6, CELF2, ALK, GDA, MTSS1, HAVCR1, IL17A, LOXL1, VKORC1, GNRHR, FOXQ1, PAK1, FAH,
BGN, RFFL, NACA, MXRA8, AVIL, TCEAL9, MRPL19, SLC29A2, CD99L2, LARGE1, METRN, POU3F1, FOXO4, GNB5, PRPF19, WWC1, STX6, B3GALNT1, MID1, DPYS, RAB10, TMTC4, TMEM14A, UGT2A3, FYB1,
UIMC1, CCR9, LAP3, DSTN, CAPN6, DLGAP4, FBXL20, HNRNPC, ME2, MOXD1, MTAP, NAGK, SNAP29, SH3BGRL3, PEX13, MYLK, HOXA1, EPOR, ADORA3, RAMP1, ANG, SLC39A4, GFRA1, IRF9, TXNRD2,
LRIF1, NKAIN4, MTX2, DENND1C, HSD17B14, TMEM150C, USP37, MYCBPAP, GATAD2B, GORASP1, SCAI, TMEM121, SLC28A3, MACIR, YTHDC2, VBP1, MEX3D, CFAP184, TOP3B, CMIP, FAM149B1, RRP1, SNAPC4, ZXDC, FAM117B,
PPP6R3, TXK, EFR3B, FEM1A, SRFBP1, PUS7L, ZZZ3, CCDC124, TAF1C, ERN1, BACE2, PSMB2, ABLIM3, FECH, SLN, PSMD13, KIFC3, GDPD5, IGSF6, HERC5, TMSB4X, EPRS1, PXMP4, EDN3, SCAF11,
GABRP, RUFY3, IPO5, PTPN6, AGPAT4, KIF18B, NPEPPS, NSFL1C, STRBP, MPP7, SP4, SLC35B1, KIF2A, EEF1E1, SNX5, PDE7B, ERMP1, TNK2, GLCCI1, MYO7A, BCAR1, LDHD, PPP1R15B, ATP9A, RALGPS2,
NKX2-5, AMBP, PI4K2B, TIMM13, POU2F2, CARMIL1, GOLM1, RAB31, GCA, KIF5A, RPS9, SLC25A25, PRKAA1, DYNLL1, JUP, DNAJB6, ESPL1, E2F2, MTF1, IGF2, CFP, GAS2L3, PPIH, PLLP, MYADM,
SPATA7, SMYD3, HSPB3, EIF4E2, FZD8, BMP2K, PARG, CPAP, MYL6, CPLX1, SLC43A1, KCNE3, LFNG, H2BC12, TOMM70, ARSB, CCT8, CIITA, TAOK3, AFAP1, PKMYT1, MADD, YES1, DNAJC5, ARL5A,
SLC25A15, DEPTOR, SPATA20, RAD17, ADSS1, TCF21, RNF145, SNX16, UBE2K, RNF14, HEBP1, PTGIS, PPL, EFEMP1, POLD1, ATG5, ZNF337, RAB33B, OTP, PTPRCAP, UBR3, NCKAP5, DNAJB3P, POGLUT3, TOGARAM1,
EXOC1, TNFRSF13B, UPRT, SPAG16, EID2, SLC17A9, BCORL1, PPIE, SIGIRR, TASP1, EXOSC3, VOPP1, GEMIN5, NOL10, HNRNPUL1, BTBD10, EXOC7, INTS5, TMEM79, DCUN1D3, DRC9, CPED1, ARAP1, PLK4, ADK,
KRT16, GALT, GALR2, TNFSF14, GASK1B, PPP2R5C, NEBL, ART3, HAGH, ADCY2, CITED4, GDI1, MMAB, SLC25A36, SSRP1, CPA1, NIT1, ANP32B, FJX1, AUTS2, ABHD6, SLC27A3, RHBDF1, ATL2, UQCR11,
LIMK1, CENPH, LGALS4, PFDN5, CA4, PATJ, CA8, SGPP1, SNRPA, SYT12, TSPAN5, SEM1, SUOX, PLXNB3, ZNF250, COL3A1, FERD3L, FCAMR, DDC, ORM2, PRSS8, LAMP2, SERPINA1, PKD2, RAD21,
ETV6, WSB2, RFTN1, GPR155, TREM2, PTPRN2, MKLN1, MT-ND1, KDM1A, PSMB3, SCHIP1, SNRPD1, PSMD14, PPAN, CTRB1, QDPR, PALMD, TLCD1, HLA-DMA, RBX1, AOC1, GPRC5B, PDZK1, SGO2, MATK,
CYB5R1, FA2H, HAAO, CLDN3, FNTA, KCNAB1, PHLDB1, MSH3, PNPLA6, UGT1A3, CCL18, OPRK1, CAPSL, TAGAP, DUSP22, LETMD1, MSL3, POFUT4, CASKIN1, UPK1B, UNC5A, TGS1, CYTH2, MINDY3, MAML1,
SRA1, NOX1, LAPTM4A, ZNRF3, TM2D2, GPATCH2L, PAQR4, RPRD1B, ZC3HAV1L, IFT54, TBC1D5, MITD1, FBXO5, LILRB1, CYB561D2, SCGB3A1, DHDH, RASL10A, PIGH, ZDHHC16, PRKN, BBS1, IFNLR1, NHLRC3, SF3A3
